myopathy with extrapyramidal signs
Xenopus tropicalis, Alliance of Genome Resources disease annotations

A myopathy characterized by early childhood onset of proximal muscle weakness, with development of progressive extrapyramidal motor signs in most patients, and learning disabilities that has material basis in compound heterozygous or homozygous mutation in the MICU1 gene on chromosome 10q22.1.

Identifier: DOID:0111335
Synonyms: MICU1-RELATED CONDITION; MICU1-RELATED DISORDERS; MPXPS; proximal myopathy with extrapyramidal signs
Parent terms: is a autosomal recessive disease; is a myopathy; is a Muscle Weakness
Evidence codes: IEA electronic annotation

Associated genes (1):
- micu1 (mitochondrial calcium uptake 1): implicated via orthology, IEA based on MICU1 (Dme), MICU1 (Hsa)
